Disease: autosomal recessive nonsyndromic deafness 119
Species: Homo sapiens
Database: Rat Genome Database disease ontology annotations
Description: An autosomal recessive nonsyndromic deafness characterized by mild to profound sensorineural hearing loss that has material basis in compound heterozygous mutation in the AFG2B gene on chromosome 15q21.
Identifier: DOID:0070673
Synonyms: autosomal recessive deafness 119; DFNB119; HEARING LOSS, AUTOSOMAL RECESSIVE 119
Parent terms: is a autosomal recessive nonsyndromic deafness
Evidence codes: IAGP association of genotype and phenotype

Genes annotated directly (1):
- AFG2B (AAA ATPase AFG2B): IAGP from ClinVar; IAGP from OMIM; IAGP from ClinVar PMID:25741868
